Kinase: PAK4 (p21 (RAC1) activated kinase 4)
Species: Homo sapiens
Database: KEA3, mentha library
Content: binding partners from mentha

Interacting proteins (62):
APP, TMEM17, LATS2, ARHGEF2, CDH1, NTRK1, CDC42, XPO1, SH3RF2, DLST, ITGB5, CDC5L, H1-1, ITGB3, PAK4, VCL, YWHAE, YWHAG, RAB3IP, FBXO25, TMPRSS11A, MMP2, ABL1, TERF1, CBY1,
YWHAH, CARMIL1, INKA1, LRRK1, ARHGEF11, GGNBP2, SRPK2, EZR, RAN, PAK6, KCTD3, PAK5, LAMP1, SUPT5H, SNW1, LIMK1, PXN, RHOV, SRPK1, RAC1, ITGAV, YWHAQ, YWHAZ, YWHAB, RHOU,
RCC2, HECW2, KLHL42, GATAD2A, MTUS2, DDX6, KIF13B, SFN, CDK6, POT1, PPM1A, EGFR
